Gene set: MYOM1
Species: Homo sapiens
Database: Harmonizome dataset Pathway Commons Protein-Protein Interactions
Description: myomesin 1. The giant protein titin, together with its associated proteins, interconnects the major structure of sarcomeres, the M bands and Z discs. The C-terminal end of the titin string extends into the M line, where it binds tightly to M-band constituents of apparent molecular masses of 190 kD (myomesin 1) and 165 kD (myomesin 2). This protein, myomesin 1, like myomesin 2, titin, and other myofibrillar proteins contains structural modules with strong homology to either fibronectin type III (motif I) or immunoglobulin C2 (motif II) domains. Myomesin 1 and myomesin 2 each have a unique N-terminal region followed by 12 modules of motif I or motif II, in the arrangement II-II-I-I-I-I-I-II-II-II-II-II. The two proteins share 50% sequence identity in this repeat-containing region. The head structure formed by these 2 proteins on one end of the titin string extends into the center of the M band. The integrating structure of the sarcomere arises from muscle-specific members of the superfamily of immunoglobulin-like proteins. Alternatively spliced transcript variants encoding different isoforms have been identified. [provided by RefSeq, Jul 2008] (NCBI Entrez Gene Database, 8736)
Link: http://www.ncbi.nlm.nih.gov/gene/8736
Set type: interacting protein
Association: protein-protein associations from low-throughput or high-throughput protein-protein interaction data
Measurement: association by data aggregation

Genes (7):
TTN, DNAJB6, DYSF, C1QTNF9, ANKRD28, MYH9, SYNE1
